Organism: Homo sapiens
Source: miEAA, miRBase Seed family mature

microRNAs (1):
hsa-miR-8077

microRNA set: GCUGAGU
